# ubiquinone binding

Organism: Candida albicans SC5314
Source: Gene Ontology annotations
Aspect: molecular function
Evidence codes: IBA biological aspect of ancestor

Binding to ubiquinone, a quinone derivative with a tail of isoprene units.

Genes annotated directly (3):
- CAALFM_C103940WA (succinate dehydrogenase membrane anchor subunit): enables, IBA
- NAD4 (NADH dehydrogenase subunit 4): enables, IBA
- SDH4 (Sdh4p): enables, IBA

Identifier: GO:0048039
Synonyms: coenzyme Q binding
Parent terms: is a quinone binding
